Structure: alveolar sulcus
Species: Mus musculus
Database: Alliance of Genome Resources curated wild-type expression
Identifier: EMAPA:32805
Parent terms: part of jaw
Child terms with annotated genes: upper jaw alveolar sulcus (6); lower jaw alveolar sulcus (10)
Aspect: anatomical structure

Genes expressed here (6):
- Thbs2 (thrombospondin 2): (TS24, RNA in situ) PMID:8400410
- Sema3a (sema domain, immunoglobulin domain (Ig), short basic domain, secreted, (semaphorin) 3A): (TS21, RNA in situ) PMID:21793640; (TS22, RNA in situ) PMID:21793640; 1 more
- Sparc (secreted acidic cysteine rich glycoprotein): (TS25, RNA in situ) PMID:3339096
- Arnt (aryl hydrocarbon receptor nuclear translocator): (TS21, immunohistochemistry) PMID:12068950
- Spp1 (secreted phosphoprotein 1): (TS25, RNA in situ) PMID:3339096
- Irf6 (interferon regulatory factor 6): (TS24, immunohistochemistry) PMID:30684382

Further genes annotated to more specific terms (12):
- Dhrs7 (dehydrogenase/reductase 7)
- Dpyd (dihydropyrimidine dehydrogenase)
- Fam20c (FAM20C, golgi associated secretory pathway kinase)
- Far2 (fatty acyl CoA reductase 2)
- Gpx7 (glutathione peroxidase 7)
- Mmp13 (matrix metallopeptidase 13)
- Phospho1 (phosphatase, orphan 1)
- Postn (periostin, osteoblast specific factor)
- Socs6 (suppressor of cytokine signaling 6)
- Tmem59 (transmembrane protein 59)
- Xbp1 (X-box binding protein 1)
- Zfhx3 (zinc finger homeobox 3)
